Organism: Macaca mulatta
Source: Gene Ontology annotations
Aspect: molecular function
Evidence codes: IEA electronic annotation

Genes annotated directly: enables, IEA (6):
- SLC25A16 (solute carrier family 25 member 16)
- SLC25A23 (solute carrier family 25 member 23)
- SLC25A24 (solute carrier family 25 member 24)
- SLC25A41 (solute carrier family 25 member 41)
- SLC25A42 (solute carrier family 25 member 42)
- SLC25A43 (solute carrier family 25 member 43)

Further genes annotated to more specific terms (49):
- ABCC11 (ATP binding cassette subfamily C member 11)
- ABCC4 (ATP binding cassette subfamily C member 4)
- ABCC5 (ATP binding cassette subfamily C member 5)
- ABCD1 (ATP binding cassette subfamily D member 1)
- ANKH (ANKH inorganic pyrophosphate transport regulator)
- LOC114669760
- LOC695041 (mitochondrial adenyl nucleotide antiporter SLC25A24-like)
- LOC719811 (ADP/ATP translocase 3)
- LRRC8A (leucine rich repeat containing 8 VRAC subunit A)
- MFSD2A (MFSD2 lysolipid transporter A, lysophospholipid)
- PANX1 (pannexin 1)
- SLC17A9 (solute carrier family 17 member 9)
- SLC19A1 (solute carrier family 19 member 1)
- SLC25A17 (solute carrier family 25 member 17)
- SLC25A19 (solute carrier family 25 member 19)
- SLC25A25 (solute carrier family 25 member 25)
- SLC25A31 (solute carrier family 25 member 31)
- SLC25A32 (solute carrier family 25 member 32)
- SLC25A33 (solute carrier family 25 member 33)
- SLC25A35 (solute carrier family 25 member 35)
- SLC25A36 (solute carrier family 25 member 36)
- SLC25A4 (solute carrier family 25 member 4)
- SLC25A5 (solute carrier family 25 member 5)
- SLC25A51 (solute carrier family 25 member 51)
- SLC25A52 (solute carrier family 25 member 52)
- SLC25A53 (solute carrier family 25 member 53)
- SLC33A1 (solute carrier family 33 member 1)
- SLC35A1 (solute carrier family 35 member A1)
- SLC35A2 (solute carrier family 35 member A2)
- SLC35A3 (solute carrier family 35 member A3)
- SLC35A4 (solute carrier family 35 member A4)
- SLC35A5 (solute carrier family 35 member A5)
- SLC35B2 (solute carrier family 35 member B2)
- SLC35B3 (solute carrier family 35 member B3)
- SLC35B4 (solute carrier family 35 member B4)
- SLC35C1 (solute carrier family 35 member C1)
- SLC35D1 (solute carrier family 35 member D1)
- SLC35D2 (solute carrier family 35 member D2)
- SLC35D3 (solute carrier family 35 member D3)
- SLC35D4 (solute carrier family 35 member D4)
- SLC35E3 (solute carrier family 35 member E3)
- SLC35G6 (solute carrier family 35 member G6)
- SLC37A1 (solute carrier family 37 member 1)
- SLC37A2 (solute carrier family 37 member 2)
- SLC37A4 (solute carrier family 37 member 4)
- SLC44A4 (solute carrier family 44 member 4)
- SLC46A2 (solute carrier family 46 member 2)
- SPNS1 (SPNS lysolipid transporter 1, lysophospholipid)
- WARS1 (tryptophanyl-tRNA synthetase 1)

GO term: organophosphate ester transmembrane transporter activity
Enables the transfer of organophosphate esters from one side of a membrane to the other. Organophosphate esters are small organic molecules containing phosphate ester bonds.
Identifier: GO:0015605
Parent terms: is a transmembrane transporter activity
Child terms with annotated genes: nucleotide-sugar transmembrane transporter activity (13); acetyl-CoA transmembrane transporter activity (2); hexose phosphate transmembrane transporter activity (4); nucleotide transmembrane transporter activity (30); coenzyme A transmembrane transporter activity (2); ABC-type fatty-acyl-CoA transporter activity (1); lysophospholipid:sodium symporter activity (2); phosphoenolpyruvate transmembrane transporter activity (1); thiamine pyrophosphate transmembrane transporter activity (2)
